Gene list: Bladder cancer childhood
Species: Homo sapiens
Database: Enrichr library Rare Diseases AutoRIF Gene Lists
Set type: genes associated with a disease
Resource: https://amp.pharm.mssm.edu/geneshot/

Genes (71):
ABAT, AFP, AGA, ALK, BAD, BCOR, BCR, BID, CASP3, CDKN2A, CTNNB1, CXCR2, CYP1A1, CYP1A2, DICER1, DOLK, EFS, ERBB2, FBXW7, FGFR3, FGFR4, GAN, GLI1, GLI3, GLIPR1,
GSTM1, GSTP1, GSTT1, HP, HRAS, IGF1R, IGF2, KRAS, MAG, MIA, MUC2, MUC6, MYF5, MYOD1, MYOG, NAT2, NF1, NODAL, NRAS, NUMB, OAT, PAX2, PAX3, PAX7, PDF,
PDGFRA, PIK3CA, PMS2, POLE, PTCH1, PTS, RASSF1, RET, SACS, SCT, SDHB, SMARCB1, SRR, STAT3, STK11, STS, TNF, TP53, UBC, VHL, XRCC6
